Organism: Mus musculus
Source: miEAA, miRTarBase mature

microRNAs (4):
mmu-miR-124-3p, mmu-miR-362-5p, mmu-miR-30e-5p, mmu-miR-15a-5p

microRNA set: Mcf2l
